IRAK1 (Homo sapiens): relations recorded in MSigDB transcription factor motif sets

IRAK1 has its expression controlled by ATF2; ATP12A; CUX1; IRF8; JUN; KAT2B; KLF12; MEF2A; NFE2; NFIL3; PITX2; POU2F1; POU3F2; YY1.